Relations of Homo sapiens LAMTOR4 in curated interaction databases, through Pathway Commons

LAMTOR4 interacts with ANLN (BioGRID) [PMID 33961781]; ARL6IP6 (BioGRID) [PMID 33961781]; BIRC5 (IntAct/BioGRID) [PMID 28514442, 33961781]; BLOC1S1 (BioGRID) [PMID 33961781]; BLOC1S2 (BioGRID) [PMID 33961781]; BORCS5 (BioGRID) [PMID 33961781]; BORCS6 (IntAct/BioGRID) [PMID 26186194, 28514442, 33961781]; BORCS7 (BioGRID) [PMID 33961781]; CCR1 (BioGRID) [PMID 26186194]; CDCA3 (BioGRID) [PMID 26186194]; CLEC16A (BioGRID) [PMID 36538041]; CRYBG2 (BioGRID) [PMID 33961781]; DUSP22 (IntAct/BioGRID) [PMID 28514442]; ESR2 (BioGRID) [PMID 29509190]; FLCN (BioGRID) [PMID 33961781]; FNIP2 (BioGRID) [PMID 33961781]; HNRNPH1 (BioGRID) [PMID 26760575]; IFITM1 (BioGRID) [PMID 34709727]; IFITM3 (BioGRID) [PMID 34709727]; KXD1 (BioGRID) [PMID 33961781]; LAMP1 (DIP) [PMID 25567906]; LAMTOR1 (IntAct/DIP/BioGRID) [PMID 22980980, 25561175, 25567906, 29123114, 33961781]; LAMTOR2 (IntAct/DIP/BioGRID) [PMID 22980980, 25561175, 25567906, 29123114, 33961781]; LAMTOR3 (IntAct/BioGRID) [PMID 22980980, 25561175, 29123114, 33961781]; LAMTOR5 (IntAct/DIP/BioGRID) [PMID 22980980, 23414517, 25416956, 25561175, 25567906, 29123114 and 2 more].
LAMTOR4 interacts with MTOR (IntAct) [PMID 22980980]; MYC (BioGRID) [PMID 35013218]; NONO (BioGRID) [PMID 31815296]; RAB7A (BioGRID) [PMID 34432599]; RING1 (BioGRID) [PMID 33961781]; RPTOR (IntAct/BioGRID) [PMID 22980980, 25561175, 33961781]; RRAGA (IntAct/BioGRID) [PMID 22980980, 25561175, 33961781]; RRAGB (IntAct/BioGRID) [PMID 22980980, 25561175, 33961781]; RRAGC (IntAct/BioGRID) [PMID 22980980, 25561175, 33961781]; RRAGD (IntAct/BioGRID) [PMID 25561175, 33961781]; SLC38A7 (BioGRID) [PMID 35561222]; SLC38A9 (IntAct/DIP/BioGRID) [PMID 25561175, 25567906, 33961781]; SNAPIN (BioGRID) [PMID 33961781]; SNCA (IntAct/BioGRID) [PMID 26496610]; TUBA1A (BioGRID) [PMID 33961781]; UQCRFS1 (BioGRID) [PMID 33961781]; USP19 (BioGRID) [PMID 23500468].
LAMTOR4 is in a complex with ATP6V0C (CORUM) [PMID 25002183]; ATP6V0D1 (CORUM) [PMID 25002183]; ATP6V1A (CORUM) [PMID 25002183]; ATP6V1B2 (CORUM) [PMID 25002183]; AXIN1 (CORUM) [PMID 25002183]; LAMTOR1 (IntAct/CORUM) [PMID 14681455, 25002183, 25567906, 29107538, 29138253, 29285400]; LAMTOR2 (IntAct/CORUM) [PMID 14681455, 25002183, 25567906, 29107538, 29138253, 29285400]; LAMTOR3 (IntAct/CORUM) [PMID 14681455, 25002183, 25567906, 29107538, 29138253, 29285400]; LAMTOR5 (IntAct/CORUM) [PMID 14681455, 25002183, 25567906, 29107538, 29138253, 29285400]; PRKAA1 (CORUM) [PMID 25002183]; PRKAB1 (CORUM) [PMID 25002183]; PRKAG1 (CORUM) [PMID 25002183]; STK11 (CORUM) [PMID 25002183].